Fusarium solani: curated Gene Ontology annotations
Source: UniProt-GOA
Evidence codes: EXP inferred from experiment

extracellular region (cellular component, GO:0005576)
- NHL1 (Secreted mono- and diacylglycerol lipase 1): located in, EXP PMID:11361331

2-methylcitrate synthase activity (molecular function, GO:0050440)
- mcsA (2-methylcitrate synthase, mitochondrial): enables, EXP PMID:19661181

citrate synthase activity (molecular function, GO:0036440)
- mcsA: enables, EXP PMID:19661181
